# NOXO1

Organism: Homo sapiens
Source: miEAA, miRTarBase mature

microRNAs (2):
hsa-miR-192-5p, hsa-miR-215-5p
